# Runx3 (runt related transcription factor 3) (part 3 of 4)

Organism: Mus musculus
Source: UniBind robust binding sites
Method: ChIP-seq peaks with a well-placed motif match, within 1000 bases of a transcription start site; from most of the collection's experiments

Genes with a site, most supported first, continued:
H2ac21, Gm15444, H2ac20, Ankrd35, Bcl9, Prkab2, Pde4dip, Hmgcs2, Atp1a1, Tspan2, Tspan2os, Gnai3, Agl, Ptbp2, Bcar3, Usp53, Mettl14, Elovl6, Gm35986, Egf, Lef1os1, Aimp1, Tbck, Slc39a8, Ppp3ca,
Dnajb14, Gbp3, Gm43445, Lmo4, Ssx2ip, Spata1, Gng5, Miga1, ENSMUSG00000065463, Zranb2, ENSMUSG00000105834, Ankrd13c, Bpnt2, Plekhf2, Ints8, Pip4p2, Nbn, Osgin2, Ggh, Usp45, Mms22l, Ufl1, Bach2, Lyrm2, Pnrc1,
Rngtt, Gm11934, Akirin2, Tzmp1, Aptx, Smu1, Nfx1, Ube2r2, Ubap1, Kif24, Nudt2, Arid3c, Sigmar1, Dnajb5, ENSMUSG00000096974, Atp8b5, Ccdc107, Rmrp, Arhgef39, Clta, Gne, Rnf38, Zcchc7, Fbxo10, Slc25a51,
Shb, Aldh1b1, Tdrd7, Anks6, Galnt12, Tex10, Rnf20, Bspry, Gm11209, Cdk5rap2, Ttc39b, Rraga, Acer2, Focad, Klhl9, Gm26566, ENSMUSG00000054351, Cdkn2b, Jak1, Leprot, Gm12709, Lrrc42, Ift25, Coa7, Foxd2,
Stil, Mknk1, Rad54l, Ipp, Gpbp1l1, Tesk2, ENSMUSG00000095676, ENSMUSG00000094405, Rnf220, Slc6a9, Med8, Szt2, Ebna1bp2, Cfap57, Svbp, Ctps1, Exo5, Macf1, Yrdc, 1110065P20Rik, Cdca8, Airim, Zc3h12a, Zmym4, Zmym1,
Zmym6, Smim12, Rbbp4, Zbtb8os, Phactr4, Atp5if1, ENSMUSG00000089298, Map3k6, Nudc, Pigv, Pdik1l, Pafah2, Tmem50a, Rsrp1, Syf2, Srrm1, Srsf10, Asap3, Zfp46, Hnrnpr, Cdc42, Eif4g3, Pla2g2c, Ubxn10, Crocc,
Epha2, Nol9, Tas1r1, Espn, Dffb, Cep104, Tmem240, 1500002C15Rik, Mxra8os, Agrn, AW011738, Gatad1, Akap9, Phtf2, Tmem60, Gsap, Fgl2, Ccdc146, Srpk2, Tomm7, ENSMUSG00000086769, Rheb, Rnf32, Lmbr1, ENSMUSG00000097561,
Dnajb6, ENSMUSG00000053121, ENSMUSG00000085099, Gm43852, Ywhah, Uvssa, Nsd2, Tnip2, Slc75a1, Grpel1, 2210406O10Rik, Bloc1s4, Gm43701, Mrfap1, Wfs1, Cpeb2, Qdpr, Lcorl, Dhx15, 9230114K14Rik, Ube2k, Pds5a, Nipal1, Fryl, Snora26,
Dancr, Gm43416, Fip1l1, Chic2, Exoc1, Spink2, Cox18, Mthfd2l, Gm19619, Scarb2, Gm43173, Septin11, Mrpl1, ENSMUSG00000089809, Gpat3, ENSMUSG00000087611, Ptpn13, ENSMUSG00000106438, Lrrc8b, ENSMUSG00000105826, Glmn, Rpap2, Dipk1a, Mtf2, Dr1,
Pcgf3, Gtpbp6, Ankle2, ENSMUSG00000104970, Ddx51, Noc4l, Ep400, Gm15559, Pus1, Pitpnb, ENSMUSG00000099219, Gm27680, Tpst2, 2900026A02Rik, ENSMUSG00000085713, Gm42797, Usp30, Alkbh2, Gm57857, 4930519G04Rik, 2210016L21Rik, Mlec, Pop5, Cit, Taok3,
Fbxw8, Rbm19, Rasal1, Gm15749, Acad10, Brap, Pptc7, Vps29, Rad9b, Atp2a2, Ift81, P2rx4, Camkk2, Gm43684, Rnf34, Psmd9, Mlxip, Gm15747, Diablo, Vps37b, Mphosph9, Mtrfr, Stx2, Nipsnap2, Psph,
Nupr2, Tpst1, Tmem248, Gm6598, Sbds, Tyw1, Mir7228, Lat2, ENSMUSG00000072573, Bud23, Dnajc30, Bcl7b, Rhbdd2, Por, Cux1, Nyap1, Mblac1, Gpc2, Stag3, Gm43720, Pvrig, Zfp68, Gm42815, A430033K04Rik, Get4,
Micall2, Ttyh3, Gna12, Ints15, Gm42501, Trrap, Arpc1b, Zkscan5, Mtif3, Pomp, Slc7a1, ENSMUSG00000107271, Gm20488, B3glct, Rpa3, Umad1, Gm45062, Tmem168, Mdfic, Lsm8, ENSMUSG00000106874, Pot1a, Tspan33, Ahcyl2, Ube2h,
1700095J07Rik, Ubn2, Mkrn1, Gm10244, Agk, Dennd11, Ssbp1, Moxd2, Tpk1, Cul1, ENSMUSG00000052241, Gm25283, Zfp398, Repin1, Gm44965, Gimap9, Gimap1, ENSMUSG00000044867, Gimap5, Skap2, Gm44077, Plekha8, Znrf2, Lancl2, Tigd2,
Mad2l1, Serbp1, Tacstd2, Krcc1, Mir8112, Rmnd5a, Chmp3, ENSMUSG00000107406, Retsat, Elmod3, Kcmf1, Gm44145, Aup1, Htra2, ENSMUSG00000079511, Ccdc142, Rtkn, Mob1a, Rab11fip5, Tprkb, Nat8f1, Dusp11, 4930553P18Rik, Tia1, Arhgap25,
Hmces, Gm26636, Ruvbl1, Abtb1, Gm15612, Mcm2, Tpra1, Zxdc, Nup210, Eogt, Gm44065, Mitf, Shq1, Trnt1, Crbn, Sumf1, ENSMUSG00000107458, Thumpd3, Gm43868, Mtmr14, Tada3, Arpc4, Vhl, Vgll4, Raf1,
ENSMUSG00000107994, Mbd4, Ift122, Plxnd1, Washc2, 9530062K07Rik, Bms1, Adipor2, Erc1, Rad52, ENSMUSG00000097831, Wnk1, Usp18, Phc1, Eno2, Chd4, Mir7045, Mrpl51, Ncapd2, Cd27, Rad51ap1, Ferry3, Klrb1f, Clec12a, Klrd1,
Ybx3, Gpr19, 2810454H06Rik, BC049715, Caprin2, ENSMUSG00000085355, Cnot3, ENSMUSG00000085039, Rps9, Gm18973, Ube2s, Zfp524, Gm44973, Zfp606, 1810019N24Rik, Trim28, Bicra, Sae1, Arhgap35, Prkd2, Gng8, Ppp5c, Ccdc61, Mypop, Mir3100,
Qpctl, Snrpd2, Opa3, ENSMUSG00000097266, Ppp1r13l, Klc3, Tomm40, Zfp180, Zfp93, B9d2, Egln2, Snrpa, Actmap, Gm44641, Numbl, ENSMUSG00000084974, Zfp60, Zfp780b, Sars2, Ech1, Rasgrp4, Fam98c, ENSMUSG00000099098, Yif1b, Zfp420,
Zfp14, Gm26920, Zfp566, Clip3, Tyrobp, Hcst, Cox6b1, Usf2, Gm17077, Gramd1a, Lsm14a, ENSMUSG00000108732, Cebpg, ENSMUSG00000108333, Nudt19, ENSMUSG00000097509, Ankrd27, Rgs9bp, 2610021A01Rik, Zfp715, Lim2, Zfp175, Gm44818, Atf5, ENSMUSG00000074141,
Nup62, Pnkp, Med25, Cd37, Trpm4, Gys1, Ruvbl2, Dhdh, Nucb1, ENSMUSG00000109632, Dbp, ENSMUSG00000003271, Tmem143, Syngr4, ENSMUSG00000109673, Nomo1, Sergef, Misfa, Spty2d1, Gm32031, Tmem86a, Gm45474, Nav2, Nipa2, ENSMUSG00000087178,
Gm27252, Tars3, Gm18988, Mef2a, Akap13, Isg20, Abhd2, ENSMUSG00000108387, Zfp710, Sema4b, Cib1, Gdpgp1, Iqgap1, Zfp592, Gm44899, Tm6sf1, Efl1, Saxo2, Ccdc90b, Kctd14, Myo7a, Capn5, Acer3, Emsy, Neu3,
Lipt2, Gm44545, Lrrc51, Numa1, Stim1, Dennd5a, Gm45515, Eif4g2, Gm45355, Far1, Snord14a, Rps13, Gm44777, Lyrm1, Dcun1d3, Gga2, Prkcb, Rbbp6, ENSMUSG00000108452, Tnrc6a, Xpo6, Atxn2l, Ypel3, ENSMUSG00000055323, Maz,
Sephs2, Gm44729, Pycard, Gm45205, Itgam, Gm22809, ENSMUSG00000108596, ENSMUSG00000108531, Rgs10, Sec23ip, Gm44672, Wdr11, Nsmce4a, 2310057M21Rik, Edrf1, Uros, Bccip, 5830432E09Rik, 9430038I01Rik, Bnip3, Pwwp2b, Utf1, Paox, Scgb1c1, C330022C24Rik,
Pgghg, Hras, Lrrc56, Phrf1, Pnpla2, Ap2a2, Dhcr7, Arhgef18, Mcoln1, Ctxn1, Tubgcp3, 4931415C17Rik, Gm37844, Smim19, Slc20a2, Tacc1, Pomk, Eif4ebp1, Tti2, Snord13, Rbpms, Mfhas1, Cyp4v3, Dctd, Vegfc,
Galnt7, ENSMUSG00000110289, Clcn3, ENSMUSG00000045746, Cbr4, Naf1, Pbx4, Nr2c2ap, Slc25a42, Crtc1, Rex1bd, Fkbp8, Ssbp4, Gm45546, Pgpep1, Pde4c, Mir7240, Use1, Nr2f6, Abhd8, Dda1, Zfp709, Cib3, Eps15l1, Gm45779,
ENSMUSG00000097000, F2rl3, ENSMUSG00000109873, Lsm6, Otud4, Ndufb7, Prkaca, Misp3, Mir1199, Il27ra, Rfx1, C330011M18Rik, Yju2b, Nacc1, Syce2, ENSMUSG00000110386, Gpt2, Lonp2, Siah1a, ENSMUSG00000074178, Nod2, Chd9, Rbl2, Crnde, ENSMUSG00000070111,
Slc38a7, Cklf, Dync1li2, ENSMUSG00000110630, Nae1, Ca7, Rrad, Gm33023, Tppp3, Pard6a, Acd, Thap11, Nutf2, ENSMUSG00000110586, Dpep2, Smpd3, Tango6, Wwp2, Ist1, Zfp612, Ddx19b, Pdpr, ENSMUSG00000084808, Rfwd3, Fa2h,
Wdr59, Zfp1, Cfdp1, Gabarapl2, Adat1, Wwox, Maf, Gan, Sdr42e1, Hsbp1, Mlycd, Taf1c, Mir7687, Foxf1, Mthfsd, Banp, Gm27011, Gm20681, Zc3h18, Cdt1, 2810013P06Rik, Tomm20, ENSMUSG00000075864, Gm45746, Zfp1006,
Cwf19l2, Dync2h1, Dcun1d5, Jrkl, Cwc15, Kdm4d, Mre11a, Ankrd49, Cep295, Smco4, Zfp558, Zfp426, Raver1, ENSMUSG00000086016, ENSMUSG00000111497, Cdc37, Tmed1, Ldlr, ENSMUSG00000097155, Kank2, Zfp809, Acad8, Thyn1, Tmem218, Tbrg1,
Ubash3b, Sorl1, Sc5d, Thy1, Ift46, Pcsk7, Rnf214, Sidt2, Sik3, Pts, Gm47077, Pih1d2, Nkapd1, Alg9, Ireb2, Tspan3, Imp3, Scamp2, Arid3b, Sema7a, Arih1, Pkm, Myo9a, Senp8, Anp32a,
Fem1b, 2300009A05Rik, Gm16759, Dennd4a, ENSMUSG00000095892, Spg21, Csnk1g1, Trip4, Ppib, Rab8b, Lactb, Rab27a, Atosa, Gnb5, ENSMUSG00000111348, Gclc, Eef1a1, Cox7a2, Phip, Sh3bgrl2, Elovl4, Slc9a9, Atp1b3, Armc8, Topbp1,
Aste1, Nek11, Mirlet7g, Ppm1m, Twf2, Dusp7, Gpr62, Parp3, Rrp9, Rad54l2, Rbm15b, Nprl2, Cyb561d2, Ifrd2, Gm16343, Rbm6, Traip, Uba7, Nicn1, Usp19, Ndufaf3, ENSMUSG00000103103, Prkar2a, Ip6k2, Trex1,
Scap, Ptpn23, Lrrfip2, Mlh1, Epm2aip1, Clasp2, Ubp1, Stt3b, Cx3cr1, ENSMUSG00000111792, Rpsa, Mobp, Eif1b, D830035M03Rik, Gm34425, Ss18l2, Tcaim, Zfp445, Cxcr6, Gripap1, Slc35a2, Suv39h1, Fundc1, Kdm6a, Uba1,
Cfp, Gm5124, Slc25a5, Nkap, C1galt1c1, Stag2, Gm37564, Rtl8b, Htatsf1, Cd99l2, Vma21, Mecp2, Emd, Dkc1, Vbp1, Yipf6, Hdac8, ENSMUSG00000098262, Rlim, Magt1, Atp7a, P2ry10, Nap1l3, Gprasp1, Armcx5,
Fam199x, Vcf2, Tsr2, Prdx4, Sh3kbp1, Tceanc, Gm1720, Gm15232, Tmsb4x, Sox17, Snhg6, ENSMUSG00000104025, Ncoa2, Gm16329, ENSMUSG00000102766, Ogfrl1, Zfp451, ENSMUSG00000101223, Plekhb2, Gm37335, Neurl3, Cnnm4, Cnnm3, Actr1b, ENSMUSG00000103159,
Tmem131, Vwa3b, Gm43213, 4930594C11Rik, Eif5b, Txndc9, Rev1, Chst10, Rpl31, Tbc1d8, Cnot11, Creg2, Il1r2, Gm37347, Il1rl1, Slc9a4, Gm35801, ENSMUSG00000100178, Mrps9, Gpr45, ENSMUSG00000041878, Tgfbrap1, Dnah7c, Slc39a10, Hibch,
Ormdl1, Pms1, Gm28778, Dnah7a, Aox1, Gm20257, Casp8, Fzd7, Nop58, Cd28, Ctla4, Icos, Gm37039, Pard3b, Fastkd2, Mdh1b, ENSMUSG00000086836, Plekhm3, Rpe, Kansl1l, Lancl1, Bard1, Mreg, ENSMUSG00000094050, Tmem169,
Pecr, Xrcc5, Aamp, Tmbim1, Zfp142, Bcs1l, Abcb6, Chpf, Tmem198, Mrpl44, Fam124b, Gm37645, Gm29519, Pid1, Trip12, Fbxo36, Spata3, Nmur1, Ptma, Gm37152, Pde6d, Cops7b, Dis3l2, Eif4e2, 1700067G17Rik,
Klhl30, Asb1, Cops9, Otos, Gm53038, Gm28404, Vps4b, Nifk, Tfcp2l1, Tmem177, Lypd1, Gm37772, Tmem163, Zranb3, R3hdm1, Lct, Mapkapk2, Dyrk3, Srgap2, Rab29, Lemd1, Tmcc2, Mdm4, Gm29257, Atp2b4,
Klhl12, Gm37935, ENSMUSG00000097988, Ptpn7, Elf3, Rnpep, ENSMUSG00000103594, Gm37552, Ptprc, Gm28501, Nek7, Gm37604, B3galt2, Brinp3, Gm29514, Tpr, Odr4, Rnf2, Niban1, Smg7, Lamc1, Dhx9, Rnasel, Rgsl1, Glul,
Teddm2, Mir8114, Gm29441, Mr1, Xpr1, Qsox1, Axdnd1, Abl2, Tor3a, Ralgps2, ENSMUSG00000101905, ENSMUSG00000049881, Rasal2, Rabgap1l, Rc3h1, Klhl20, Prdx6, Gm37638, Dnm3, Mettl13, Vamp4, Prrc2c, Sft2d2, Gm16565, Cd247,
Pou2f1, Gm26665, Mgst3, Hsd17b7, 3110045C21Rik, Nos1ap, Ufc1, Pfdn2, Nit1, Cd244a, Cd48, ENSMUSG00000103083, Cd84, Igsf8, Cfap45, Fcrl6, Or10aa1, Kmo, ENSMUSG00000103367, Akt3, Adss2, Desi2, Hnrnpu, Smyd3, Sccpdh,
Gm37390, Lin9, ENSMUSG00000104202, Gm38293, Tmem63a, Nvl, Enah, Mia3, Taf1a, Lyplal1, Rps6kc1, Pacc1, Gm37432, Mir3473c, Gm10516, Gm37055, ENSMUSG00000094131, Lamb3, Gm37942, Akap12, Gm21781, Esr1, Syne1, Mtrf1l, Katna1,
B430219N15Rik, Ppil4, Gm48614, Gm15568, Epm2a, Utrn, B230208H11Rik, Phactr2, Hivep2, Gm37299, Gm48854, Gm47712, Heca, Abracl, Ccdc28a, ENSMUSG00000096977, Tnfaip3, Gm48563, Mtfr2, Ahi1, ENSMUSG00000111227, Myb, Sgk1, ENSMUSG00000097705, Akap7,
Epb41l2, Samd3, L3mbtl3, Arhgap18, Rnf146, Gm30698, Trappc3l, Dse, ENSMUSG00000046463, ENSMUSG00000097742, Rev3l, Traf3ip2os1, Gm25613, Slc16a10, Rpf2, ENSMUSG00000038491, Fig4, Ak9, Foxo3, Afg1l, Ostm1, Bend3, Qrsl1, Rtn4ip1, Prdm1,
Gm47017, Grik2, Gm48123, Lilrb4a, ENSMUSG00000112766, Asf1a, Gja1, Hsf2, 4930467K11Rik, Pkib, Duxf3, Sgpl1, Gm48074, Pald1, Eif4ebp2, Dna2, Rufy2, Gm31763, Ado, Rtkn2, Cabcoco1, ENSMUSG00000112813, Ipmk, Gm47094, Bcr,
Upb1, Snrpd3, Gucd1, Gstt3, Gm20441, Gstt1, Gstt2, Mif, Prmt2, LOC139637955, ENSMUSG00000085468, Gm49325, Krtap10-27, Cfap410, Gatd3a, ENSMUSG00000112641, 2610008E11Rik, Tpgs1, Bsg, Gm25794, Palm, Midn, Fam174c, Pwwp3a, Apc2,
Gm15124, Gm15123, Atp8b3, Izumo4, Gm16105, Ncln, S1pr4, Gna11, Tdg, Eid3, Chst11, Slc41a2, Appl2, Nuak1, Gm47962, Ckap4, Mterf2, Cry1, Pwp1, Ascl4, Rtcb, Bpifc, Gm19989, Gm26357, Arl1,
Gm4925, Utp20, Gas2l3, Tmpo, Gm32468, Mir1931, Metap2, Fgd6, Vezt, Gm49628, Gm16155, ENSMUSG00000089146, 5730420D15Rik, Ube2n, ENSMUSG00000096486, Gm8601, Gm34574, Dusp6, ENSMUSG00000112082, Gm34983, Kitl, Cep290, Tmtc3, Csrp2, Phlda1,
Gm20758, Tbc1d15, Tmem19, Rab3ip, ENSMUSG00000112627, Frs2, ENSMUSG00000112458, ENSMUSG00000112711, ENSMUSG00000104443, Helb, Irak3, Llph, Tbc1d30, Gm48435, Ppm1h, Tspan31, A730063M14Rik, Ddit3, ENSMUSG00000092384, LOC139637967, Mars1, Myo1a, Rbms2, Timeless, Ankrd52,
ENSMUSG00000088393, Gm26347, Esyt1, Gm29585, Rpl41, Ikzf4, Suox, Rab5b, Dgka, Cd63, Rdh5, Or6c65, Or6c76, Gm31793, Drg1, Mtfp1, Sf3a1, Ccdc157, Gm11958, Mtmr3, Zmat5, Uqcr10, Nipsnap1, Thoc5, Nefh,
Mrps24, Zmiz2, ENSMUSG00000084231, Tbrg4, Gm11992, Sun3, Upp1, ENSMUSG00000073145, Egfr, Fbxo48, Eldr, Plek, Vps54, Gm12053, Zrsr1, Xpo1, Usp34, Pnpt1, Mtif2, Gm12092, Asb3, Erlec1, ENSMUSG00000085772, Il9r, Ranbp17,
Gm12148, 4930597A21Rik, Ebf1, Sox30, Sft2d1rt, Rack1, Gm25296, Trim41, Trim7, Cdk2ap1rt, Gm16170, Irgm1, Ifi47, ENSMUSG00000081791, ENSMUSG00000092894, Rnf130, Gm12194, Mrnip, Mir6919, Gm26542, Rufy1, Nhp2, Gm12205, Ppp2ca, ENSMUSG00000093006,
ENSMUSG00000108218, ENSMUSG00000086395, LOC118567943, Aff4, Il13, Mir7671, Irf1, Slc22a5, Gm12223, Tnip1, Slc36a2, Gm12247, Gemin5, Zfp692, Zfp39, ENSMUSG00000086063, Trim17, H2ac25, ENSMUSG00000106175, Guk1, Arf1, Snap47, Jmjd4, Zfp867, Nlrp3,
Mprip, Nt5m, Pemt, Llgl1, Natd1, Usp22, Gm45605, Ulk2, Adora2b, Cenpv, Ubb, ENSMUSG00000087120, Lrrc75a, Mmgt2, Fbxw10, Hs3st3b1, Cox10, ENSMUSG00000087497, Tmem220, ENSMUSG00000055134, Pfas, Aurkb, Kcnab3, Kcnab3os, Kdm6b,
Eif4a1, Polr2a, Chrnb1, Spem2, Tmem256, Mir6924, Eif5a, Ctdnep1, Elp5, ENSMUSG00000105100, Phf23, Dvl2, Acadvl, Slc16a13, Bacc1, Pelp1, Arrb2, Mir7115, Psmb6, 4930544D05Rik, Gp1ba, Slc25a11, Rnf167, Spag7, Zfp3,
Rabep1, Rpain, Nup88, Dhx33, Derl2, Mis12, Gm57849, Txndc17, 4933427D14Rik, Slc13a5, ENSMUSG00000086951, Ankfy1, ENSMUSG00000105756, P2rx1, Camkk1, 4732414G09Rik, Ncbp3, Haspin, Ctns, Shpk, Ccdc92b, ENSMUSG00000093164, Mnt, Sgsm2, Pitpna,
Ywhae, Tlcd3a, Nsrp1, Mir423, Coro6, Nufip2, Flot2, Fam222b, Rpl23a, ENSMUSG00000065676, Proca1, Aldoc, Sarm1, D11Bhm181e, ENSMUSG00000085941, Wsb1, ENSMUSG00000055072, Nf1, Rab11fip4os1, Mir193a, ENSMUSG00000086474, Rnf135, Psmd11, Cdk5r1, C030013C21Rik,
Spaca3, 4930507D10Rik, ENSMUSG00000081828, Slfn10, Slfn3, ENSMUSG00000064856, AA465934, Pex12, Taf15, ENSMUSG00000083664, Synrg, Dusp14, Tada2a, Lhx1, Bcas3, Brip1, Brip1os, Rnft1, Ypel2, Gdpd1, Gm11479, Ska2, Prr11, Trim37, Gm11491,
ENSMUSG00000095969, ENSMUSG00000096205, ENSMUSG00000098943, ENSMUSG00000105025, ENSMUSG00000088184, ENSMUSG00000099291, ENSMUSG00000104856, ENSMUSG00000098641, ENSMUSG00000104896, ENSMUSG00000098925, ENSMUSG00000105115, Mtmr4, Supt4a, ENSMUSG00000108634, Msi2, C030037D09Rik, Akap1, Scpep1, Dgke, Hlf, Cox11, Stxbp4, Nme2, Nme1, Nme1-nme2,
Spag9, Cacna1g, Rsad1, Lrrc59, Xylt2, Gm11542, Col1a1, ENSMUSG00000089404, Pdk2, Itga3, Fam117a, Abi3, Gngt2, ENSMUSG00000085578, 4833417C18Rik, ENSMUSG00000078706, Skap1, ENSMUSG00000075586, Snx11, Pnpo, Mrpl10, Lrrc46, Tbx21, Kpnb1, Stard3,
1700003D09Rik, Lrrc3c, Thra, Msl1, Gjd3, ENSMUSG00000077285, Krt10, ENSMUSG00000086163, ENSMUSG00000087265, Eif1, Jup, Cnp, Ghdc, Stat5a, Coasy, Psmc3ip, Coa3, Cntd1, Rnd2, Rdm1, ENSMUSG00000065767, ENSMUSG00000064702, ENSMUSG00000065251, ENSMUSG00000065944, Mpp2,
Tmem101, Hrob, Grn, Fzd2, Hexim1, Spata32, Itgb3, Efcab3, Tanc2, Dcaf7, Map3k3, Pecam1, Milr1, Smurf2, ENSMUSG00000099125, 1810010H24Rik, ENSMUSG00000085245, Gm11722, Gm11656, Kcnj2, ENSMUSG00000087259, Slc39a11, Cdc42ep4, Sumo2, Mif4gd,
Foxj1, Prpsap1, Sphk1, Rhbdf2, Tmc8, Tha1, Lgals3bp, Cant1, Cbx2, Endov, A930037H05Rik, Reno1, ENSMUSG00000043993, 0610009L18Rik, Actg1, Oxld1, Ccdc137, Slc25a10, ENSMUSG00000086929, Sirt7, Mir6936, Rac3, Gps1, Rfng, Csnk1d,
Cd7, Ogfod3, Hexd, ENSMUSG00000118499, Dnajc27, Ncoa1, Itsn2, Gm3625, Pfn4, Fam228b, Sf3b6, Fkbp1b, Ubxn2a, Atad2b, Hs1bp3, Wdr35, Smc6, Gen1, Gm18114, Gm48607, Gm48606, Gm48605, Lpin1, Slc66a3, Pdia6,
Gm48398, 1700030C10Rik, ENSMUSG00000069755, 3110053B16Rik, Gm19196, Rps7, Trappc12, Dld, Bcap29, ENSMUSG00000112865, ENSMUSG00000112171, Nampt, Bzw2, Ankmy2, Scin, Lsmem1, Gm17056, Scfd1, Nubpl, Arhgap5, Cfl2, ENSMUSG00000113209, Mettl28, Srp54a, Srp54c,
Gm2446, Ppp2r3c, Prorp, Nfkbia, Mipol1, Prps1l3, Foxa1, Gemin2, Mia2, Gm24233, Gm527, Fancm, Gm47870, Lrr1, Trim9, ENSMUSG00000112945, Tmx1, Gm46355, Daam1, Gm7986, Trmt5, Slc38a6, Hif1a, ENSMUSG00000066457, Snapc1,
Gm39473, Zbtb1, Zbtb25, Mir5135, Fntb, Churc1, Gm47218, Fut8, ENSMUSG00000112150, Gphn, Gm48226, Atp6v1d, Eif2s1, ENSMUSG00000112545, Gm47767, Gm26796, Srsf5, ENSMUSG00000112880, Pcnx1, Dcaf4, ENSMUSG00000113431, Rbm25, Numb, Ptgr2, Aldh6a1,
Lin52, Ltbp2, ENSMUSG00000088403, Irf2bpl, Cipc, Tmem63c, Gstz1, Pomt2, Sptlc2, Snw1, Tshr, Cep128, Gtf2a1, Sel1l, Eml5, Gm47109, Efcab11, Tdp1, Kcnk13, Psmc1, Ttc7b, Ccdc88c, Golga5, ENSMUSG00000095174, Ubr7,
Gm20604, Gon7, Gm28051, Ifi27, Ppp4r4, Serpina3g, Gskip, Ccdc85c, Cyp46a1, Eml1, ENSMUSG00000112971, Gm19605, Ankrd9, ENSMUSG00000114110, Cdc42bpb, Zfyve21, Xrcc3, Ppp1r13b, Kif26a, Brf1, 9230104M06Rik, Crip1, Ighj1, Ighd4-1, Ighv7-2,
ENSMUSG00000094533, Ighv14-2, ENSMUSG00000103271, Ighv14-3, Ighv9-1, Ighv9-2, ENSMUSG00000076688, ENSMUSG00000103290, ENSMUSG00000095130, ENSMUSG00000102535, Ighv1-42, ENSMUSG00000094198, Ighv8-6, Ighv1-55, ENSMUSG00000104452, ENSMUSG00000094087, ENSMUSG00000102313, ENSMUSG00000102332, Gm37511, Ighv1-62-2, Ighv1-67, ENSMUSG00000076731, Ighv1-71, ENSMUSG00000106599, Ighv1-76,
Ighv1-77, Ighv1-78, ENSMUSG00000105123, ENSMUSG00000094689, Ighv1-84, ENSMUSG00000096150, Ptprn2, ENSMUSG00000114030, Itgb8, Asb13, Akr1c13, Pitrm1, Gtpbp4, Dip2c, Zmynd11, Mtr, Lgals8, Edaradd, Gng4, B3galnt2, Tbce, ENSMUSG00000077802, Yae1d1, Gm48778, Pgbd1,
ENSMUSG00000085788, Zscan26, Nkapl, Zkscan4, Zkscan8, H4c12, ENSMUSG00000113440, H4c6, H2bc8, H2ac8, ENSMUSG00000104771, H2bc7, H2ac7, H4c3, H3c3, H2bc3, H2ac5-ps, ENSMUSG00000106595, H3c1, H1f1, Carmil1, Gmnn, BC005537, Uqcrfs1, Foxc1,
Gm6093, Gm47916, 1110046J04Rik, Nqo2, Gm47065, Tubb2b, Psmg4, Slc22a23, Pxdc1, Fam50b, ENSMUSG00000113170, ENSMUSG00000114329, Rreb1, Ssr1, Bloc1s5, Gm47400, Gm47348, Tfap2a, Pak1ip1, A730081D07Rik, Dtnbp1, Mylip, ENSMUSG00000097375, Spin1, Gm22806,
Secisbp2, ENSMUSG00000092648, Diras2, Syk, Gm48623, Thoc3, 4833439L19Rik, Higd2a, Nop16, Unc5a, Zfp346, Gm15911, Txndc15, Fbxl21, 1700066J03Rik, Idnk, Gm48295, Naa35, Ctla2b, Gm49392, Gm49393, Ctla2a, Gm49391, ENSMUSG00000089854, Ptch1,
Slc35d2, Cdc14b, 1810034E14Rik, Gm31218, Uqcrb, Ramacl, Zfp708, Rsl1, Zfp58, Zfp65, BC048507, ENSMUSG00000051805, ENSMUSG00000112964, Zfp825, Gm49763, Rhobtb3, ENSMUSG00000089827, Cetn3, ENSMUSG00000097793, Mir9-2, ENSMUSG00000102969, Gm47635, ENSMUSG00000089940, Ssbp2, Msh3,
Dhfr, Spz1, Serinc5, Tent2, Jmy, Gm47216, Ap3b1, Gm9776, F2rl1, Gm48579, Gcnt4, Gm47550, Gm35215, Bdp1, Ccdc125, Kdg4, Pik3r1, Trappc13, Trim23, Shld3, Adamts6, Shisal2b, Rnf180, Kif2a, 3830408C21Rik,
ENSMUSG00000093334, ENSMUSG00000114656, Gm48876, Ccno, Gzma, ENSMUSG00000088814, Gm47776, Itga1, Gm49395, Gm29767, Gm18945, Emb, Gm17509, Hcn1, Flnb, Abhd6, Pdhb, Thoc7, Gm48163, Nr1d2, Ube2e2, D14Ertd670e, Ecd, Fam149b, Sec24c,
Pofut4, Chchd1, ENSMUSG00000097577, Dusp13b, Samd8, Comtd1, A430057M04Rik, Polr3a, Hesx1, Il17rb, Chdh, Tkt, Stimate, ENSMUSG00000077797, Gm24916, Nisch, Bap1, Phf7, ENSMUSG00000115120, ENSMUSG00000088487, Tmem273, Gprin2, Glud1, Shld2, Tspan14,
Gm49180, Samd4, ENSMUSG00000115100, ENSMUSG00000115410, Gm49134, Gm18811, Fbxo34, Ear-ps5, Ndrg2, Zfp219, Gm49086, Supt16, ENSMUSG00000097533, Trav6-1, Gm42988, Trdv3, Traj15, Traj14, Traj5, ENSMUSG00000096030, Haus4, Psmb5, ENSMUSG00000040840, Slc7a8, Ppp1r3e,
Slc22a17, Cmtm5, Gm49130, Gm23596, Dhrs4, Fitm1, Gm15932, Psme1, Rnf31, Psme2, Ltb4r2, Ltb4r1, Ripk3, Nynrin, Sdr39u1, Cma2, Gm48927, Gzmd, ENSMUSG00000114392, Gm8963, Pspc1, Zmym2, Il17d, Eef1akmt1, 1700039M10Rik,
Nup58, Mtmr6, Spata13, Ebpl, Ints6, Defb30, Neil2, Fam167a, Mtmr9, Mir124a-1hg, Pbk, Trim35, 1700001G11Rik, Bnip3l, Dock5, R3hcc1, Tnfrsf10b, Dmtn, Gm41206, Gm49170, Htr2a, Tpt1, Gm4285, Gtf2f2, Mtrf1,
Pcdh17, Gm49061, Gm41230, Fbxl3, Mycbp2, Rbm26, Mir17hg, Abcc4, Rap2a, Farp1, Dock9, Clybl, Pcca, Prkaa1, Ptger4, Fyb1, Nipbl, Spef2, Zfr, Mtmr12, Gm5468, Myo10, Ankrd33b, Rida, Pop1,
Pabpc1, Ywhaz, Zfp706, Gm26766, Gm8705, Azin1, Gm49077, Gm49090, Rims2, Eny2, Nudcd1, Gm49198, Eif3h, Tnfrsf11b, ENSMUSG00000115657, Deptor, Has2, 9130401M01Rik, Ntaq1, Fbxo32, Gm15943, Gm24041, Tmem71, St3gal1, Chrac1,
Ago2, ENSMUSG00000115693, Ptp4a3, Them6, ENSMUSG00000101132, Gm37042, Zfp41, Zfp707, Gm49413, Cpsf1, Gpt, Zfp7, Gm49527, Rpl8, Zfp647, Apol7e, Gm26329, Lgals2, ENSMUSG00000097085, ENSMUSG00000084864, Pdxp, H1f0, Gm49544, ENSMUSG00000116287, Eif3l,
Micall1, Tmem184b, Gtpbp1, Apobec3, Cbx7, ENSMUSG00000116125, Slc25a17, Xpnpep3, St13, Ep300, ENSMUSG00000080527, Zc3h7b, Tob2, Snu13, Ccdc134, Srebf2, Mir33, Gm20324, Rrp7a, Pacsin2, Pnpla3, Mir6392, Rtl6, Phf21b, 5031439G07Rik,
Atxn10, Gtse1, Cerk, C230037L18Rik, Prickle1, 4833422M21Rik, Arid2, Scaf11, Gm41392, Slc48a1, Vdr, Tmem106c, Gm29331, Drc2, Tuba1c, C1ql4, Prpf40b, Fmnl3, Racgap1, Larp4, ENSMUSG00000100084, Acvrl1, Rarg, ENSMUSG00000052414, Atf7,
ENSMUSG00000099099, D930007P13Rik, Zfp263, Zfp174, Nmral1, Hmox2, Ubald1, Usp7, Clec16a, ENSMUSG00000087384, ENSMUSG00000093897, Txndc11, Mrtfb, Gm15868, Abcc1, Prkdc, Mcm4, Mzt2, Fgd4, Gm6438, Ccdc116, Ydjc, Rimbp3, Klhl22, ENSMUSG00000116777,
Dgcr2, Gm20518, Gsc2, Dgcr6, Prodh, Dgcr8, Septin5, Gm49601, Cdc45, Ufd1, Hira, Mrpl40, Gm15799, Yeats2, Dvl3, Gm16618, Alg3, Eef1akmt4, Eef1ece2, Psmd2, Gm22741, Ephb3, Bcl6, Gm37419, A230028O05Rik,
AU015336, Il1rap, Opa1, Gm32679, Hes1, Atp13a3, Tmem44, Pigz, Gm49731, Nrros, Ubxn7, ENSMUSG00000083903, Tnk2, Itgb5, Ccdc14, Parp9, Dtx3l, Fam162a, Mix23, Cd86, Lrrc58, Arhgap31, Gap43, Zdhhc23, Usf3,
Sidt1, Rmp64, Cd200r1, ENSMUSG00000062284, Gm49771, ENSMUSG00000087066, Nxpe3, Cep97, Adgrg7, Tomm70a, Filip1l, Dcbld2, ENSMUSG00000086827, St3gal6, Cpox, Gpr15, Gm26019, Olfr184-ps1, Crybg3, Csnk2a2ip, Gbe1, Rbm11, 4930578N18Rik, Gm30726, Btg3,
ENSMUSG00000093988, Hemk2, Cct8, B130034C11Rik, Urb1, ENSMUSG00000093256, Il10rb, Donson, Gm10785, Atp5po, ENSMUSG00000087190, Rcan1, Morc3, ENSMUSG00000116927, Chaf1b, Pigp, Ttc3, Vps26c, ENSMUSG00000085329, ENSMUSG00000098733, Gm49953, Bace2, Zbtb21, ENSMUSG00000116838, Serac1,
Gtf2h5, ENSMUSG00000077789, Dynlt1c, Dynlt1f, Sytl3, Tagap1, Rnaset2b, Gm49721, Tagap, Rnaset2a, Gm49673, Cep43, Acat2, Sod2, Wdr27, 1600012H06Rik, Pdcd2, Ppp2r1a, Gm49761, Zfp995, Zfp994, Gm7072, Zfp944, Zfp758, Zfp40,
6330415G19Rik, Gm7912, Gm49935, Gm7773, Gm53023, Elob, Gm50070, Tbc1d24, Nherf2, Spsb3, Nubp2, Mrps34, Eme2, Nme3, Mapk8ip3, Jpt2, Sox8, Cerox1, Haghl, Ccdc78, Gm20683, Rab11fip3, Decr2, Nme4, Rgs11,
Fam234a, ENSMUSG00000118107, Ergic1, Crebrf, Ggnbp1, Hmga1, Gm49774, Smim29, ENSMUSG00000116884, Nudt3, Gm49741, Rps10, ENSMUSG00000087387, Gm49804, Ilrun, Snrpc, Bltp3a, Anks1, Tcp11, Gm50238, Zfp523, Def6, Rpl10a, Gm49889, Fkbp5,
Srpk1, Mapk14, Srsf3, Gm16196, Trp53cor1, Fgd2, Rnf8, ENSMUSG00000098374, ENSMUSG00000117376, Dnah8, Gm50108, Pknox1, ENSMUSG00000093323, ENSMUSG00000116414, Brd4, Gm26549, Wiz, ENSMUSG00000084600, Zfp952, Zfp763, Adamts10, Rab11b, ENSMUSG00000090952, Ndufa7, Rps28,
Cd320, Daxx, BC051226, Zbtb22, Gm19412, B3galt4, Rps18, Vps52, ENSMUSG00000092512, AA388235, Ring1, Mir219a-1, Gm26940, Mir219c, Hsd17b8, H2-Oa, Brd2, Gm50336, Psmb8, Tap2, Gm20496, Tsbp1, ENSMUSG00000082103, Gpsm3, Prrt1
